# ARF4

Organism: Homo sapiens
Source: Harmonizome dataset Pathway Commons Protein-Protein Interactions
Set type: interacting protein
Association: protein-protein associations from low-throughput or high-throughput protein-protein interaction data
Measurement: association by data aggregation

ADP-ribosylation factor 4. This gene is a member of the human ARF gene family whose members encode small guanine nucleotide-binding proteins that stimulate the ADP-ribosyltransferase activity of cholera toxin and play a role in vesicular trafficking and as activators of phospholipase D. The gene products include 5 ARF proteins and 11 ARF-like proteins and constitute one family of the RAS superfamily. The ARF proteins are categorized as class I, class II and class III; this gene is a class II member. The members of each class share a common gene organization. The ARF4 gene spans approximately 12kb and contains six exons and five introns. This gene is the most divergent member of the human ARFs. Conflicting map positions at 3p14 or 3p21 have been reported for this gene. [provided by RefSeq, Jul 2008] (NCBI Entrez Gene Database, 378)

Genes (1415):
ABCF3, TUBG1, LGR5, SSBP1, XPO5, NCAPD2, THOC1, GNAI3, RRAS, RASL11A, UQCRC1, DDX46, DHX15, GPRC5A, ATP5ME, SARS1, DSTN, NUCLEOLIN, KIFBP, ZC3H15, DDX41, RAD18, GATAD2A, STX4, RALB,
RHEB, YY1, EXOC6, DOCK1, EEF2, MELK, CHMP2A, TYMP, PLEKHG3, ADNP, SRSF2, DST, NCAPG, IPO7, SRSF7, CALU, GTF3C1, SPTAN1, GNAL, LRP10, PTP4A1, RPL27A, B3GAT3, EPS8L3, AKAP8L,
SMAD2, VPS28, GATAD2B, UCHL5, CCND1, SIGMAR1, VIM, WASL, GCDH, CDC27, CCT3, ATP5F1C, KIF1A, VPS36, EPB41, ATP2A2, SCAMP3, OSBPL10, ULK3, U2SURP, ARL8A, CAB39, SUCLG1, RBM14, RSF1,
YTHDC2, RBBP7, BAZ1B, FIP1L1, ERP29, ATP6V1D, CDC23, ARHGAP8, HSPA1B, TPX2, DDX39A, GSPT1, PPP6C, ZWINT, CTTN, TP53BP2, COPS3, IMMT, PDCD4, ACTG1, TOP2A, FNTA, VAMP8, MYO15B, ACTB,
SMN2, SSR4, TRRAP, CLN3, PARP4, ATG7, FUS, USP48, CPSF2, BCAP29, MLKL, PBRM1, RMND1, HSDL2, AP1M2, WIZ, MX1, EEF1G, SMARCB1, CA2, DDX3X, PDCD6, SMARCC1, DNAJB11, VAV2,
RAB2B, RAB2A, RANBP1, PPP1R9B, ANXA3, PSME4, FANCD2, CNN2, COPE, CAPG, BTAF1, ATP6V1E1, POLR1C, ATF2, AURKB, SEH1L, PPP1R12A, SEPTIN9, EIF4G2, DOCK5, PWP1, RFC4, NRAS, TJP1, EPS8L2,
EXOSC10, PTK2, OSBP, SRSF3, INTS1, KDM1A, TPD52, PSMB4, IPO13, EIF4A3, HSPA5, TTK, ATP1A1, ANXA6, CCT2, LAMP1, EBNA1BP2, HSP90AB1, GTF3C2, AHNAK, CCNO, ILKAP, ATP6V1B2, RCHY1, SHOC2,
CAPZA1, NDUFS3, STAM, TRAP1, OLA1, ANAPC4, USP8, AURKA, BABAM2, ATP2A3, BCAS2, VASP, TUBA1A, NSMCE3, COPZ1, SNX5, AP2A2, GOSR2, GNA11, AASS, SEC31B, CYTH3, HLA-C, CDC42, YWHAB,
SLC25A13, GALK1, HBS1L, TIMM23, ARPC3, BET1, EIF3H, EIF2S1, UBE2M, MOSPD2, APOL2, FNBP1L, FBXW7, HSP90B1, PRPF6, CLINT1, XPO4, ITGB4, BRCC3, PLA2G4A, STAG1, RBM45, GOPC, CCNB2, RFC3,
CDK9, PHB2, RAD21, TNRC6A, PGAM1, NAP1L4, BCL7C, KRT8, ADAM10, KIF5A, MVP, NFIC, KIF5B, JAK1, CUL1, PLIN3, EPB41L2, ATRX, STXBP5, MYL6B, PNN, HLA-A, STAMBPL1, SPTBN1, TUFM,
KRAS, MYO1E, LIN7C, VPS25, ATM, RPS10P5, HADHA, KLC4, SUCLA2, UBR2, ARAP1, NOP56, PRPF40A, STEAP3, KRT18, DDX52, LMO7, DUSP3, MCM2, LRRC40, DIMT1, EXOC8, ERCC3, PHACTR4, AP2A1,
CHD7, SYNCRIP, FLNA, DIAPH1, EEF1A1, SPRR2B, MAPKAP1, SEPTIN10, CCDC50, PRKAR2A, AKT1, CAPZB, SMARCAD1, ARHGAP1, HLA-B, PPIB, CCT5, SLC25A12, MATR3, SNF8, IQGAP1, LLGL2, DES, NR2F2, RPL35,
MICU1, DHX8, MYO1D, XRCC5, QPCTL, CDK4, CD9, SRSF5, MYOF, TUBB, GNPAT, RAB10, PSMC2, UBL4A, TUBA3E, USP9X, PGAM5, TRIM21, SQSTM1, RCOR1, INTS12, SARNP, SNX2, ASPSCR1, PSMA2,
CS, CYTH1, ACTN1, ILF3, STARD10, FBXW8, SPTLC1, NIBAN2, G3BP1, DNM1L, DUSP23, PLEKHA5, CHD4, SERPINH1, STARD5, VPS35, CHMP4B, PALM2AKAP2, ETV6, TNFAIP8, ANAPC7, ENO1, SLIRP, GLYR1, PRPF8,
COPG2, HSPB1, ACAP2, SEC61B, RAB3GAP1, PSMD12, EP400, ARCN1, CDC42BPB, MYH14, CKAP5, GTF3C3, COPB1, GDI2, ABCF1, ZW10, SETX, LDLRAP1, ZNF121, SQOR, SCCPDH, PITPNA, NME2P1, COPG1, ADRB2,
MYO5C, MED4, HBA2, VDAC3, EIF4B, GULP1, CHD1L, EIF3I, MAPK7, ACOT11, SF3B1, PDZD8, ACIN1, TBL1XR1, SART1, HDAC1, YWHAG, EXOC5, SPECC1, CHERP, UPF1, CPT1A, DYNC1I2, LRPPRC, SLC30A9,
ACOT8, FANCI, ABRAXAS1, SMC4, CCNB1, ATP6V0C, GIGYF2, MAX, IRAK1, ATP6V1C1, LMNA, SMARCC2, TTC39B, RALY, CLPX, ATG5, GRK5, ITGB1, RAB14, UBE2Q1, EGFR, ARID1A, RPL24, FRMPD3, ITGA2,
PHB1, SSRP1, H2BC13, PRKCD, NIPSNAP1, CCNT1, PURA, AKAP8, UBA5, SEC31A, PSMC4, ENAH, MSN, GANAB, CHEK1, TUBA4A, EIF4A1, SND1, TRIP13, EPHA2, MYO7B, CDK17, LGALS4, DMAP1, LIMS1,
CYTH2, ACSL3, STX17, PLK1, IRS4, S100A10, BLOC1S6, LONP1, PCBP1, RPL4, STIP1, SMCHD1, GCN1, ACTR2, GNAS, PAK1, YWHAE, ZFYVE1, PLEKHH1, MYO9A, AAR2, PRKDC, CSTF3, NDC80, GLS,
LRRC47, COPS6, FH, HLTF, TM9SF1, CPSF1, HASPIN, PSMD2, EHD1, TPD52L2, SCP2, RPS25, EIF3L, UCK2, SCARB2, MRPS22, CPSF4, XPO6, RPS5, TLN1, RTN4, MSH2, RPP30, RAB9A, CHMP1A,
NACC1, ANXA4, MRPL53, GSDME, EMD, KIF20B, SEL1L, RNGTT, SNAPIN, DDX17, RPS6KA5, CCT7, KPNA2, DEPDC7, FLOT1, TMEM33, PICALM, ADD1, CTNND1, NDUFS1, TMX1, DDX19A, PARVA, TUBGCP3, TNRC6B,
RAP1A, PSMD3, METTL13, ANXA5, SLC25A5, RNF2, SCFD2, EIF5B, NUDC, NCOR2, HUWE1, PKP3, PPP1CA, TAOK1, SFXN1, PSMD1, SEC61A1, ACTL6A, SNX1, SMC3, G3BP2, PHGDH, NBN, XPOT, ARL6IP1,
MAPK14, PLOD3, IPCEF1, TPI1, ANLN, RBM10, XPO1, RAB8A, THRAP3, FGD4, STXBP3, CDC5L, URGCP, ARHGEF2, SFPQ, PHLDB1, APMAP, PUF60, SLK, SRRM1, PLLP, RPS14, EIF2B1, SLC25A22, ILF2,
DIDO1, HSPA12A, NELFB, IPO9, SNRPB2, SEC23A, CPNE3, ASAH1, SEPTIN8, RAF1, ADAP1, KIF2A, PLRG1, ACTR1A, CDC25C, PSMC5, BCR, NCAPH, SPECC1L, KPNA4, SEC22B, TSG101, CHMP1B, SRSF6, CACYBP,
BLOC1S5, LUC7L2, SLC25A10, USE1, PCBP2, API5, TUBB4B, KHDRBS1, HECW2, DNAJC13, DNM2, TUBB3, HGS, TARDBP, EIF2B4, SGK3, ALDOA, PFKL, SYNE2, SNRPD3, POLE, RPS6KB2, PGK1, CDK3, GEMIN4,
MYH9, ECSIT, DCTN2, NDUFA8, CPS1, ERGIC1, RTCB, RPN2, CLIC1, TIAL1, SCAMP2, UBC, CKS1B, CSNK1A1, MDH2, SMARCD1, FHOD1, PTGES2, PARVB, EIF3G, RPLP0, AP2B1, GLUD2, DCTN1, ZNF638,
DDX1, STXBP2, NUP155, NUP133, RAB43, DGKK, PRMT5, SCAMP1, CDK5, RIOK1, NIPSNAP2, CAPZA2, GET3, RAB23, HNRNPA0, PLD2, HNRNPF, PRKAB1, AP3S1, NUDT4, HNRNPC, SMARCA2, DDOST, GRIPAP1, IGF2BP2,
VAPB, DYNC1LI2, MDN1, SCFD1, USH1C, TLN2, BAZ1A, VSNL1, SPRR2A, VDAC2, STX5, MYO9B, RAB18, RBM4, FBXO6, ATP5PO, PSMB1, TBC1D4, ESPL1, KPNB1, SKP1, SNX3, NSF, SFXN4, PELO,
STX16, WDR77, EPS8, PITPNB, ELMO3, SF3A3, SMARCE1, BABAM1, ZFPL1, ERLIN1, RABL3, PSMD4, BLM, CKS2, AQR, SRRM2, SNX12, CDC73, VPS4B, TRMT1L, EXOSC6, SLIT2, BIN1, CTNNA1, UPF2,
CPSF7, SDF4, WDR18, SRP54, RPS26, HIGD1A, NCOR1, LRCH4, RBM15, SNAP23, ELP1, ARFGEF2, EIF2D, STX7, AP1G1, PIP, RABAC1, ERO1A, TAF12, CYFIP1, CENPV, PPIA, RFC5, G6PD, EPCAM,
CANX, GOLPH3, VPS16, FBL, CLTA, MRPS34, CNOT9, EEF1D, SRP72, CCT8, VAMP3, WASHC2A, AGK, HSPH1, STX12, EXOC1, NDUFS2, EIF3E, GNB2, NSUN2, PBDC1, ATP6V1G1, ARF6, MAD2L1, CCT6A,
IQGAP3, DPF2, SFN, ANXA9, ROCK2, PSMA1, PRKAG1, AFG2B, BUB3, IDH3G, ANKRD11, KLC2, GOSR1, PSMD13, S100A2, RPS12, RAB1A, VPS51, CDIPT, SACM1L, NRBP1, ARL1, RAB7A, RPL8, RABL6,
PTPN1, UCHL3, SLC3A2, GTF2I, RPL11, THOC2, RANBP2, TJP2, NAPG, SEPTIN2, ERLIN2, RPL31, CSNK2A2, CCNA2, POGZ, RUVBL1, VAC14, PLEKHF2, HNRNPM, RALA, RAP1GDS1, BCCIP, OAT, CYCS, PSMA5,
STOML2, TACSTD2, ATP6V0D1, AASDHPPT, CDK1, LDHB, OXSR1, MTA2, KIF2C, HNRNPA1, ABRAXAS2, PIK3C2B, SRP19, NELFCD, CPSF3, BRD8, HNRNPA1L2, HCFC1, TOP1, BRIX1, CDH1, COLGALT1, TFRC, MAPRE1, ERGIC3,
FSCN1, PSMC3, PSMB5, VPS29, HIP1R, PKN2, PPP2R1B, SRPK1, P4HB, MYL12A, HSPE1, EHD4, RPL38, RAB35, STAT3, PABPC4, GBE1, TUBGCP2, DLD, RAB11B, GTF3C4, NONO, HELLS, WASF2, LGALS3,
NSDHL, UNC93B1, TMOD2, ABCB7, BZW1, PPP5C, RANBP17, TXNDC5, ARF3, XRCC6, NR2F6, MSH6, HIRA, ERAP1, PPP1R7, DDX20, SNRNP40, POLD1, CLTC, YWHAQ, UIMC1, RPL22, ACTR3, HNRNPA2B1, RBBP5,
SMC1A, EIF2B5, CFL1, AKR7A2, GTPBP4, SAR1B, ACP1, RING1, NIPBL, DHX9, BUB1B, GOLIM4, MMS19, MISP, NEXN, BCLAF1, PPT1, GRB2, STX18, ASB17, PDIA4, PLEC, AHCY, SFT2D3, TXLNA,
YBX3, ATR, RSU1, PTGES3, TMPO, PTS, CDKN1B, CCT4, NTPCR, KIF21A, TMOD3, TWF1, ADD3, PPP2R1A, POLR2B, TRIM28, CDK2, RIMS1, PDHA1, SHMT2, RAC2, HK1, PLEKHA2, MSH3, RAB11A,
PARK7, TPM4, SEPTIN7, HSPD1, NAA15, COG4, COPB2, RAB17, PIK3R4, HNRNPH1, TNKS, SMC2, RNH1, RIF1, SPTBN2, AGO2, RAP2B, DDX19B, AIP, VPS26A, SPRR2E, VPS33B, CASK, MYBBP1A, KIF4A,
GPT2, DNAJA3, MAPKAPK3, ARF5, RPL27, CALM1, YWHAZ, VAMP7, NRF1, PABPN1, NACA, ANXA1, RBX1, SNPH, CHD3, NR2C2, ANXA2, CAND1, SEPTIN14, BSG, STAT1, SORBS1, KTI12, BUB1, RINT1,
DDX5, MAD1L1, SMARCA5, RHOT1, SAR1A, SLC25A33, RPS9, KIF27, SHB, SEPTIN11, CDC16, GSTP1, CHMP5, NSUN5, RAD50, MYCBP, DNMBP, ADRM1, ETFA, RAE1, RUVBL2, PTBP1, MARCKSL1, SLC25A3, STX3,
PFKP, ZNF281, RPS19, FERMT1, PDS5A, ARHGEF10L, PDIA3, TMEM109, ANXA11, WAPL, MAPK3, PFKM, UHRF1, KPNA1, SNRPD2, RFC2, DRG1, CTNNB1, CDKN1C, S100A9, PCNA, CCN1, FOLR1, VRK1, EXOC2,
FUBP1, RTN3, VPS4A, GNAI2, POTEE, PIGS, PRDX3, PTPN14, ACSL5, AP1B1, MORF4L1, GNB4, DPM1, AKT1S1, RAB5A, RBMX, MORF4L2, RHOA, PPM1A, NUP153, RAB5C, PSMB3, AGO4, HNRNPAB, H2AC4,
NOLC1, ACTN4, CDK12, TUBB1, MAPK8, ANAPC2, INTS13, VDAC1, RAB33B, DDX23, TSPAN8, BASP1, TAP2, ANXA7, FAR2, COPA, MOGS, PCF11, ATP5F1B, WEE1, SF3A1, POLR2A, DGKQ, U2AF1, HSPA8,
SYMPK, MAP2K7, UBE2N, ORC3, CADPS2, VPS33A, EXOC4, DYNC1H1, HNRNPU, RPL23A, MARK2, LGMN, C1QBP, S100A11, AGO3, HDLBP, CHTF18, CSK, TAP1, HTATSF1, RBM17, TTC27, DIAPH3, DBT, ANXA8L1,
ACBD5, PUM2, UQCRC2, MYO18A, SWAP70, NUP37, EZR, COG3, ITGA6, VIPAS39, PTPN9, MCM7, CSE1L, TPM3, PDLIM7, AFG2A, DCTN3, DTYMK, HOOK1, ARF1, CEPT1, VPS37B, MIMS1, FYTTD1, TCP1,
RBM39, SVIL, BCAP31, PIN1, GMPS, RACK1, ASB14, ALDH18A1, PABPC1, SYNJ2BP, HNRNPD, DSP, SCYL2, STAU1, SRP68, XPO7, EXOC7, DOCK6, PSMA3, ECPAS, IGF2BP1, FDFT1, RAB21, LRWD1, UBXN1,
RACGAP1, TAGLN2, ATP6V1H, EXOC3, CUL3, CAP1, RPS6KA4, SRP9, KMT2D, ANXA8, SMAD4, GRPEL1, SUGT1, PSMC1, MARCKS, MAP2K4, WDR5, SLC25A24, PRPF19, SHROOM3, U2AF2, ATP6V1C2, HLA-H, WDR33, CHP1,
GBF1, TRAPPC4, TIMM9, PDS5B, SNUPN, APBB1IP, MAPK8IP3, SRSF1, SLC2A1, RPS18, MRE11, IPO4, TPM1, PLEKHA7, IPO5, ELAVL1, PIK3R1, CPNE1, PKM, IDH3B, GNA14, TXLNG, EIF5A, PRDX1, GNB1,
YBX1, MYC, SF3B2, ABR, MYL6, SRP14, MLH1, ZWILCH, VTI1A, CST4, FEN1, RPL12, HACL2, RABEP1, VPS18, IDH3A, SF3B3, AP3B1, EEFSEC, KIF11, ORC2, HTT, SNX13, HNRNPK, IDE,
XRN1, RPL23, RHOC, HADHB, CNPY3, SLC25A1, MBD3, LBR, MTOR, DNAJB6, SNX4, IST1, ILK, ETHE1, LDHA, MAP2K2, SNW1, ATAD1, HNRNPA3, TRIM24, CNOT1, UBE3C, LRRC59, IQGAP2, PSMC6,
PKMYT1, ARL2, RPL3, PELP1, MYDGF, FLNB, RPL13, NUF2, HSD17B4, HDAC2, ZNF326, CYC1, ACADVL, PRAF2, CLP1, RPL7A, TRUB1, RAB11FIP3, CLN5, RAB6A, COPS5, PPP1CB, PSMA7, ATP5MF, SGPL1,
PPIF, ASS1, CORO1C, ETF1, DNAJA1, CALR, PAXIP1, TRIM29, MARS1, PLA2G4B, PPL, AHSG, PLS1, MYL12B, ESYT1, TOM1, RAB5B, SUPV3L1, NDUFA5, DOCK2, NUP50, GSK3B, KIF24, ARHGEF1, PAK4,
CHD8, SERPINB5, SNRNP200, RPS3, P4HA1, DDX42, IK, BZW2, FLNC, GNAI1, RANGAP1, CISD2, UNC45A, DIS3, PRDX5, USP39, VAPA, PLEK2, KLC1, TOX4, AGPS, RAB19, EIF4ENIF1, ATP6V1A, KRT7,
RPN1, NEK9, UGGT2, SEC23B, RAB13, RRAS2, DDX39B, IPO8, RPL36, VTA1, SNRNP70, SRSF11, ARHGAP35, EIF2S3, RHOT2, KIFC1, SF3B4, RPL19, REPS1, GAA, PFN1, EIF2S2, ALDH1B1, SLC25A11, EIF2B2,
AP3D1, PPP4R3A, RAC1, PSMA4, MAP2K3, TEC, POLR2E, TAF9, SKP2, RPS3A, DNAJA2, EFTUD2, COMMD3, RAPGEF4, EIF2B3, DDX21, SNX14, INTS3, TRAPPC3, EPPK1, RAN, SYK, HNRNPR, TMED10, MAPK1,
FASN, PDCD6IP, PPP2CA, PSEN1, HSP90AA1, TRIP12, PSMD11, GAPDH, CDKN2AIP, MAGED2, XRN2, EGF, CD44, AIDA, ANAPC1

Link: http://www.ncbi.nlm.nih.gov/gene/378
